Curated Gene Ontology annotations of one organism
Evidence codes: ISS sequence or structural similarity

host cell cytoplasm (cellular component, GO:0030430)
- P14553 (Genome polyprotein): located in, ISS

host cell cytoplasmic vesicle membrane (cellular component, GO:0044162)
- P14553: located in, ISS

host cell membrane (cellular component, GO:0033644)
- P14553: located in, ISS

host cell mitochondrial outer membrane (cellular component, GO:0044193)
- P14553: located in, ISS

5'-3' RNA polymerase activity (molecular function, GO:0034062)
- P14553: enables, ISS

ribonucleoside triphosphate phosphatase activity (molecular function, GO:0017111)
- P14553: enables, ISS

Organism: Simian hepatitis A virus Cercopithecus/Kenya/AGM-27/1985
